Compounds and their targets, DGIdb
Organism: Homo sapiens

APH-0812: HDAC9 (TTD)
Tractinostat: HDAC9 (TTD)
DAC-060: HDAC9 (TTD)
PMID29671355-Compound-53: HDAC9 (TTD)
GSK311739: HDAC9 (TTD)
Ampicidin analog 1: HDAC9 (TTD)
CT-200: HDAC9 (TTD)
CS-00028: HDAC9 (TTD)
PMID28092474-Compound-33: HDAC9 (TTD)
CXD-101: HDAC9 (TTD)
LIXIVAPTAN: HDC (TTD); AVPR2 (inhibitor; ChEMBL, GuideToPharmacology, TTD, TdgClinicalTrial)
BF-DERM1: HDC (TdgClinicalTrial)
AMA: HDC (inhibitor; GuideToPharmacology)
FMH: HDC (inhibitor; GuideToPharmacology, TTD)
THIOCORALINE: HEXA (DTC)
ECHINOMYCIN: HEXA (DTC)
IRON CARBONYL: HFE (PharmGKB)
CA19-9 ANTIGEN: HGF (NCI); FCGR3A (NCI)
GONADOTROPIN, CHORIONIC: HGF (NCI); LHCGR (agonist; ChEMBL, TTD)
ANTI-HGF MONOCLONAL ANTIBODY TAK-701: HGF (TTD)
VM-202: HGF (TTD)
VEGF/HGF-TARGETING DARPIN MP0250: HGF (TTD); VEGFA (TTD)
RILOTUMUMAB: HGF (antibody, inhibitor; CancerCommons, ChEMBL, MyCancerGenome, TALC, TdgClinicalTrial)
FICLATUZUMAB: HGF (antibody, inhibitor; ChEMBL, MyCancerGenome, TALC, TTD, TdgClinicalTrial)
3-NITROPROPIONIC ACID: HIF1A (DTC)
AMFONELIC ACID: HIF1A (DTC)
KLUGINE: HIF1A (DTC)
ISOCEPHAELINE: HIF1A (DTC)
MANASSANTIN B: HIF1A (DTC)
DNDI1417171: HIF1A (DTC)
FUROSPONGOLIDE: HIF1A (DTC); ARNT (DTC)
NSC-117271: HIF1A (DTC); CYP1A2 (DTC); CYP2C19 (DTC)
(R)-MELPHALAN: HIF1A (DTC); CYP3A4 (DTC)
HALICLONADIAMINE: HIF1A (DTC); EPAS1 (DTC)
PUUPEHENONE: HIF1A (DTC); EPAS1 (DTC)
DNDI1417388: HIF1A (DTC); FEN1 (DTC); RAD52 (DTC)
PIMONIDAZOLE: HIF1A (NCI)
HIF-1alpha: HIF1A (TTD)
Pyrrolidine carboxamide derivative 1: HIF1A (TTD); VHL (TTD)
ENMD-1198: HIF1A (TTD, TdgClinicalTrial)
